Organism: Homo sapiens
Source: Enrichr library Orphanet Augmented 2021
Set type: genes associated with a disease
Resource: http://www.orphadata.org/

Genes (101):
- ACD (ACD shelterin complex subunit and telomerase recruitment factor)
- ADISSP (adipose secreted signaling protein)
- APRT (adenine phosphoribosyltransferase)
- ARF1 (ARF GTPase 1)
- ARMC6 (armadillo repeat containing 6)
- ARMC7 (armadillo repeat containing 7)
- ATP5MC2 (ATP synthase membrane subunit c locus 2)
- AURKAIP1 (aurora kinase A interacting protein 1)
- BABAM1 (BRISC and BRCA1 A complex member 1)
- BBLN (bublin coiled coil protein)
- BCL2L12 (BCL2 like 12)
- C1orf35 (chromosome 1 open reading frame 35)
- CDC37 (cell division cycle 37, HSP90 cochaperone)
- CLPP (caseinolytic mitochondrial matrix peptidase proteolytic subunit)
- COASY (Coenzyme A synthase)
- COPE (coat protein complex I subunit epsilon)
- DDX41 (DEAD-box helicase 41)
- DHPS (deoxyhypusine synthase)
- DPM2 (dolichyl-phosphate mannosyltransferase subunit 2, regulatory)
- DUS1L (dihydrouridine synthase 1 like)
- E2F4 (E2F transcription factor 4)
- EIF3G (eukaryotic translation initiation factor 3 subunit G)
- EXOSC5 (exosome component 5)
- FARSA (phenylalanyl-tRNA synthetase subunit alpha)
- FPGS (folylpolyglutamate synthase)
- GPAA1 (glycosylphosphatidylinositol anchor attachment 1)
- GRK6 (G protein-coupled receptor kinase 6)
- GTF3C5 (general transcription factor IIIC subunit 5)
- GTPBP3 (GTP binding protein 3, mitochondrial)
- HDDC3 (HD domain containing 3)
- INTS11 (integrator complex subunit 11)
- JTB (jumping translocation breakpoint)
- KRI1 (KRI1 homolog)
- KXD1 (KxDL motif containing 1)
- LAGE3 (L antigen family member 3)
- LSM4 (LSM4 homolog, U6 small nuclear RNA and mRNA degradation associated)
- MAF1 (MAF1 negative regulator of RNA polymerase III)
- MCRS1 (microspherule protein 1)
- MEPCE (methylphosphate capping enzyme)
- METTL26 (methyltransferase like 26)
- MIF4GD (MIF4G domain containing)
- MIIP (migration and invasion inhibitory protein)
- MRM1 (mitochondrial rRNA methyltransferase 1)
- MRPL2 (mitochondrial ribosomal protein L2)
- MRPL28 (mitochondrial ribosomal protein L28)
- MRPL55 (mitochondrial ribosomal protein L55)
- MRPS34 (mitochondrial ribosomal protein S34)
- NAA10 (N-alpha-acetyltransferase 10, NatA catalytic subunit)
- NELFB (negative elongation factor complex member B)
- NSUN5 (NOP2/Sun RNA methyltransferase 5)
- NT5C (5', 3'-nucleotidase, cytosolic)
- NUBP2 (NUBP iron-sulfur cluster assembly factor 2, cytosolic)
- OAZ1 (ornithine decarboxylase antizyme 1)
- OGFOD2 (2-oxoglutarate and iron dependent oxygenase domain containing 2)
- OXLD1 (oxidoreductase like domain containing 1)
- PAXX (PAXX non-homologous end joining factor)
- PIH1D1 (PIH1 domain containing 1)
- POLR2E (RNA polymerase II, I and III subunit E)
- PPAN (peter pan homolog)
- PPP1CA (protein phosphatase 1 catalytic subunit alpha)
- PPP1R35 (protein phosphatase 1 regulatory subunit 35)
- PPP4C (protein phosphatase 4 catalytic subunit)
- PPP6R1 (protein phosphatase 6 regulatory subunit 1)
- PSMD4 (proteasome 26S subunit ubiquitin receptor, non-ATPase 4)
- PYCR2 (pyrroline-5-carboxylate reductase 2)
- RAD23A (RAD23 nucleotide excision repair protein A)
- RALY (RALY heterogeneous nuclear ribonucleoprotein)
- RBM42 (RNA binding motif protein 42)
- RFXANK (regulatory factor X associated ankyrin containing protein)
- RHOT2 (ras homolog family member T2)
- RNPS1 (RNA binding protein with serine rich domain 1)
- RPL18A (ribosomal protein L18a)
- RPL29 (ribosomal protein L29)
- RPL8 (ribosomal protein L8)
- RPS19BP1 (ribosomal protein S19 binding protein 1)
- RPS2 (ribosomal protein S2)
- RPUSD1 (RNA pseudouridine synthase domain containing 1)
- SHARPIN (SHANK associated RH domain interactor)
- SLC39A3 (solute carrier family 39 member 3)
- SNRPB (small nuclear ribonucleoprotein polypeptides B and B1)
- SSNA1 (SS nuclear autoantigen 1)
- SUV39H1 (SUV39H1 histone lysine methyltransferase)
- THAP11 (THAP domain containing 11)
- THAP7 (THAP domain containing 7)
- TIMM17B (translocase of inner mitochondrial membrane 17B)
- TMEM250 (transmembrane protein 250)
- TMUB1 (transmembrane and ubiquitin like domain containing 1)
- TRABD (TraB domain containing)
- TRIM65 (tripartite motif containing 65)
- TRMT1 (tRNA methyltransferase 1)
- TRMT2A (tRNA methyltransferase 2A)
- TUSC2 (tumor suppressor 2, mitochondrial calcium regulator)
- TWF2 (twinfilin actin binding protein 2)
- UBE2J2 (ubiquitin conjugating enzyme E2 J2)
- UBL4A (ubiquitin like 4A)
- UNC45A (unc-45 myosin chaperone A)
- URM1 (ubiquitin related modifier 1)
- WRAP73 (WD repeat containing, antisense to TP73)
- YDJC (YdjC chitooligosaccharide deacetylase homolog)
- YIF1B (Yip1 interacting factor homolog B, membrane trafficking protein)
- ZDHHC12 (zDHHC palmitoyltransferase 12)

Gene set: PYCR2-related microcephaly-progressive leukoencephalopathy ORPHA:481152
